Disease: Short metatarsal
Species: Homo sapiens
Database: DisGeNET, all sources
UMLS: C1849020
Class: Finding

Score 0.1 to 0.3 (34):
- BMPR1B (bone morphogenetic protein receptor type 1B)
- COL2A1 (collagen type II alpha 1 chain)
- FGFR1 (fibroblast growth factor receptor 1)
- FGFR2 (fibroblast growth factor receptor 2)
- FLNA (filamin A)
- FLNB (filamin B)
- GNAS (GNAS complex locus)
- HOXD13 (homeobox D13)
- RBPJ (recombination signal binding protein for immunoglobulin kappa J region)
- KCNJ2 (potassium inwardly rectifying channel subfamily J member 2)
- NPR2 (natriuretic peptide receptor 2)
- PDE4D (phosphodiesterase 4D)
- PRKAR1A (protein kinase cAMP-dependent type I regulatory subunit alpha)
- PTHLH (parathyroid hormone like hormone)
- RAD51 (RAD51 recombinase)
- SALL1 (spalt like transcription factor 1)
- SMARCA2 (SWI/SNF related BAF chromatin remodeling complex subunit ATPase 2)
- SRY (sex determining region Y)
- MAP3K7 (mitogen-activated protein kinase kinase kinase 7)
- TCF4 (transcription factor 4)
- TRPS1 (transcriptional repressor GATA binding 1)
- GDF5 (growth differentiation factor 5)
- CHSY1 (chondroitin sulfate synthase 1)
- COG4 (component of oligomeric golgi complex 4)
- POC1A (POC1 centriolar protein A)
- IFT52 (intraflagellar transport 52)
- PRMT7 (protein arginine methyltransferase 7)
- DYM (dymeclin)
- SIL1 (SIL1 nucleotide exchange factor)
- PORCN (porcupine O-acyltransferase)
- RAB33B (RAB33B, member RAS oncogene family)
- CANT1 (calcium activated nucleotidase 1)
- B3GLCT (beta 3-glucosyltransferase)
- VPS13B (vacuolar protein sorting 13 homolog B)
